# GO0031234 extrinsic to internal side of plasma membrane

Organism: Rattus norvegicus
Source: miEAA, miRWalk GO mature

microRNAs (3):
- rno-miR-29a-3p
- rno-miR-29b-3p
- rno-miR-29c-3p
